# abnormal long term depression

Organism: Mus musculus (genes given as human orthologs)
Source: Harmonizome dataset MPO Gene-Phenotype Associations
Set type: phenotype
Association: gene-phenotype associations from phenotyping studies of knockout mice
Measurement: association by various assays depending on phenotype

change from the normal, persistent activity-dependent decrease in synaptic efficacy between neurons, often following slow, weak stimulation of neurons (Mammalian Phenotype Ontology, MP_0001898)

Genes (66):
ADCY8, AKAP5, ARHGEF6, ARHGEF9, ATAD1, BACE1, CALY, CAMK2A, CAMK2B, CAMK4, CBLN1, CD247, CDK5R1, CHRM1, CNR1, CPEB3, CSPG5, DAGLA, DPYSL5, DRD2, EFNB3, FMR1, FOXP2, GFAP, GNAQ,
GRIA1, GRIA2, GRID2, GRID2IP, GRIN2B, GRM1, GRM2, IQSEC1, KIF17, LAMA2, LEPR, LRRC7, MYO5A, NLGN3, NOS1, NRGN, PARK7, PICK1, PINK1, PLAT, PLCB4, PPP1R9B, PRKACB, PRKAR1B, PTPN4,
RALBP1, RARB, RAVER1, RIMS1, RYR3, SHANK2, SHANK3, SLC24A2, SLC8A2, SORCS3, SPRED1, ST8SIA4, TRPV1, VGF, WASF1, WWC1

Link: http://www.informatics.jax.org/searches/Phat.cgi?id=MP:0001898
